Factor: ZNF692 (zinc finger protein 692) (part 1 of 2)
Species: Homo sapiens
Database: GTRD 20.06
Method: at least one ChIP-seq meta-cluster of the factor in the promoter, -1000 to +100 bp from the transcription start site

Bound genes (3333):
AAAS, AANAT, AARS2, AATBC, ABCA1, ABCA17P, ABCA3, ABCC10, ABCC3, ABCD3, ABCF3, ABHD12, ABHD13, ABHD14A, ABHD14A-ACY1, ABHD14B, ABHD2, ABL2, ABR, AC002470.1, AC004233.1, AC004233.2, AC004771.3, AC004771.4, AC004895.1,
AC004908.2, AC005280.1, AC005332.4, AC005614.1, AC005696.1, AC006511.4, AC007405.2, AC007780.1, AC007881.3, AC008115.1, AC008443.4, AC008572.1, AC008686.1, AC009127.1, AC009720.1, AC010223.1, AC010325.2, AC010327.5, AC010761.2, AC010980.1, AC011445.2, AC011466.1, AC011815.1, AC012065.1, AC013565.3,
AC016700.3, AC018653.1, AC021016.3, AC022146.2, AC022364.1, AC022784.3, AC023034.2, AC023790.2, AC025442.1, AC026471.4, AC026803.2, AC027307.1, AC027449.1, AC034102.3, AC053503.5, AC064836.3, AC067750.1, AC067930.1, AC068418.1, AC073389.1, AC073896.4, AC074032.1, AC074044.1, AC079305.3, AC084018.1,
AC087164.1, AC087521.3, AC090607.5, AC092117.1, AC093503.1, AC098934.4, AC104532.2, AC104564.4, AC104695.4, AC106028.4, AC108142.1, AC110285.5, AC110769.2, AC124067.1, AC129492.2, AC132872.2, AC134043.2, AC135048.3, AC138466.1, AC140725.1, AC211433.2, AC239799.1, AC242988.1, AC243585.2, AC245014.1,
AC245140.2, ACAA2, ACACA, ACAP3, ACAT2, ACBD3, ACBD7, ACD, ACHE, ACOT7, ACOT8, ACOX2, ACOX3, ACP2, ACP6, ACSS2, ACTN1, ACTN2, ACTN4, ACTR1B, ACTR2, ACTR3, ACTR5, ACVR1, ACVR1B,
ACYP2, ADAMTS1, ADAMTSL5, ADAP2, ADAT2, ADGRA2, ADGRB2, ADGRE2, ADNP, ADNP2, ADPRS, ADRA1A, ADRB1, ADRM1, AFAP1L1, AFDN, AFF3, AGAP2, AGPAT2, AGPAT3, AGPAT4, AGPS-DT, AHDC1, AHSA2P, AIDA,
AIFM1, AIG1, AK4, AKAP10, AKAP11, AL008635.1, AL020996.1, AL023806.1, AL023881.1, AL031186.1, AL031432.3, AL031665.2, AL031848.2, AL035658.1, AL049648.1, AL109976.1, AL136301.1, AL138966.2, AL139099.4, AL157904.1, AL161756.1, AL161937.1, AL162171.1, AL353732.1, AL353771.1,
AL354919.1, AL355001.2, AL356488.2, AL358933.1, AL359636.1, AL451042.1, AL451085.1, AL512625.2, AL591845.1, AL592494.2, AL606970.1, AL732314.6, ALDH1A2, ALDH5A1, ALDOA, ALG1, ALG10B, ALG14, ALG1L1P, ALG1L9P, ALKBH2, ALKBH3, ALKBH3-AS1, ALKBH7, AMOTL1,
AMPD2, AMPD3, AMPH, ANAPC5, ANGPTL2, ANK1, ANKEF1, ANKHD1, ANKHD1-EIF4EBP3, ANKK1, ANKLE2, ANKMY1, ANKRD1, ANKRD11, ANKRD23, ANKRD24, ANKRD39, ANKRD40, ANKRD44-IT1, ANKRD6, ANKS1B, ANO8, ANP32E, ANTXR2, ANXA11,
ANXA2, ANXA6, AOAH, AP000936.1, AP001062.2, AP001157.1, AP002478.2, AP003068.1, AP003068.3, AP005137.2, AP1AR, AP1G2, AP1M1, AP2S1, AP3B2, AP3D1, AP3S1, AP3S2, AP5M1, APAF1, APBA3, APH1B, APLN, APLP2, APOBEC3B,
APOLD1, APRT, AQP1, AQP7, ARAP1, ARF6, ARFRP1, ARG2, ARHGAP10, ARHGAP24, ARHGAP45, ARHGEF12, ARHGEF16, ARHGEF19, ARHGEF25, ARHGEF3, ARID1A, ARID1B, ARID4B, ARID5B, ARL3, ARMC8, ARMC9, ARMCX4, ARMCX5,
ARMCX5-GPRASP2, ARNT2, ARNT2-DT, ARPP19, ARRB1, ARRDC1, ASAP2, ASCC1, ASH2L, ASIC1, ASPHD1, ASPHD2, ASXL3, ATAD2, ATAD2B, ATG101, ATG12, ATG2A, ATG4B, ATG5, ATL2, ATN1, ATOSB, ATP1A1, ATP1B1,
ATP5MC2, ATP6AP1, ATP6AP1-DT, ATP6V0A1, ATP6V0C, ATP6V1G2, ATP6V1G2-DDX39B, ATP8B3, ATP9A, ATXN2, ATXN7L1, ATXN7L2, AURKA, AVL9, AXIN2, AXL, B3GALNT1, B3GNT8, B4GALNT1, B4GALNT3, B4GAT1, B4GAT1-DT, B9D1, BABAM1, BACC1,
BACE1, BACE2, BAG3, BAG4, BAIAP2L1, BAIAP3, BANF1, BARD1, BARHL1, BAX, BAZ2A, BBOF1, BBS2, BCAN-AS2, BCDIN3D-AS1, BCL2L11, BCL2L12, BCL2L2, BCL2L2-PABPN1, BCL7A, BCL7C, BCL9, BCR, BCRP2, BCRP8,
BDKRB2, BECN1, BEGAIN, BHLHE23, BHLHE40-AS1, BHLHE41, BICRA, BICRA-AS2, BIN1, BIVM, BLOC1S1, BLTP2, BMF, BMI1, BMP1, BMP4, BMPR2, BMS1, BOC, BORCS8, BRCC3, BRD2, BRD4, BRF1, BRI3,
BROX, BRPF1, BRSK2, BTBD19, BTG1, BTN2A3P, BUB1B, BZW1, C10orf88B, C11orf68, C12orf75, C16orf46, C16orf95-DT, C17orf100, C17orf75, C19orf38, C19orf53, C19orf73, C1GALT1C1, C1orf198, C1QTNF6, C1R, C21orf58, C22orf46P, C2orf92,
C3orf18, C4orf36, C5orf47, C6orf52, C6orf58, C6orf62, C7orf25, C8G, C8orf58, C8orf76, C8orf88, C9orf78, CA14, CA8, CABIN1, CABLES2, CABP1, CABP1-DT, CABYR, CACHD1, CACNB3, CACTIN, CADM4, CALD1, CALM1,
CALM3, CAMK2B, CAMK2N1, CAMKK1, CAMTA2, CAPN1, CAPN1-AS1, CAPNS1, CAPS, CAPS2, CAPZA2, CARD19, CARD8, CASC9, CASTOR1, CASZ1, CAV1, CAV2, CAV2-DT, CBFA2T2, CBFB, CBR3, CBR3-AS1, CBX4, CBX6,
CBX7, CC2D1B, CCBE1, CCDC106, CCDC136, CCDC157, CCDC171, CCDC174, CCDC175, CCDC184, CCDC28B, CCDC33, CCDC43, CCDC47, CCDC57, CCDC83, CCDC88B, CCDC9, CCDC91, CCL27, CCL4, CCN1, CCNC, CCND1, CCND3,
CCNE1, CCNG2, CCNI, CCNI2, CCPG1, CCSAP, CCSER1, CCSER2, CCT4, CCT6A, CD109, CD109-AS1, CD2AP, CD320, CDC14B, CDC25C, CDC42, CDC42BPB, CDC42EP4, CDCA3, CDCA5, CDH2, CDH23, CDHR3, CDIP1,
CDK10, CDK19, CDK2AP1, CDK5RAP1, CDK5RAP3, CDK7, CDKL5, CDKN1B, CDO1, CDON, CEACAM7, CEBPA-DT, CELF1, CELF3, CELF6, CELSR2, CENPE, CENPF, CENPS, CENPS-CORT, CENPT, CENPU, CEP112, CEP162, CEP57,
CEP83, CEPT1, CEROX1, CETN3-AS1, CFAP119, CFAP410, CFAP53, CFAP61, CFAP73, CFAP74, CFDP1, CFL1, CFL2, CGGBP1, CHD1, CHD1L, CHEK2, CHGB, CHIC1, CHILL1, CHKB, CHKB-DT, CHMP4A, CHMP6, CHP1,
CHRNA4, CHROMR, CHST11, CHTF18, CHTF8, CIAO3, CIB2, CIC, CIDECP1, CIMIP5, CIMIP6, CIP2A, CISD3, CISH, CITED1, CIZ1, CKAP2L, CKAP5, CKB, CKLF, CKLF-CMTM1, CLASP1, CLASP2, CLCN7, CLDN14-AS1,
CLIC4, CLK2, CLK3, CLN8, CLN8-AS1, CLOCK, CLTB, CLTCL1, CLUH, CMBL, CMC4, CMTM3, CMTM4, CNIH3, CNNM4, CNOT1, CNOT2, CNOT6, CNOT7, CNOT8, CNP, CNTNAP2, COIL, COL20A1, COL4A5,
COL4A6, COL5A1, COL7A1, COLEC12, COLGALT1, COLGALT2, COMMD1, COMMD2, COMMD4, COMMD8, COMMD9, COMTD1, COPE, COPS7B, COQ3, COQ4, COQ6, COQ8A, COQ8B, CORO1A, CORO2A, CORO7, CORO7-PAM16, COX20, COX6CP7,
CP, CPEB1, CPEB1-AS1, CPEB4, CPLANE2, CPM, CPSF3, CPSF6, CPVL, CRBN, CREB3L2, CREB5, CRELD1, CRELD2, CRNKL1, CROCCP2, CROCCP3, CRTC1, CRYBG2, CRYGEP, CRYM, CRYZ, CRYZL1, CSHL1, CSK,
CSNK1D, CSNK1E, CSPG4, CSTF1, CSTF2T, CT75, CTDSP1, CTIF, CTNNB1, CTSC, CUEDC1, CUEDC2, CUL3, CUL5, CUL7, CUL9, CWC27, CXCL12, CXXC5, CYB5B, CYB5R1, CYBRD1, CYP20A1, CYP24A1, CYP2E1,
CYP46A1, CYP4F12, CYREN, CYRIB, CYTH1, CYTH2, CZIB, CZIB-DT, DAB1, DAB2IP, DACT1, DAD1, DAGLB, DAP, DAZAP1, DAZAP2, DCAF11, DCAF17, DCAF5, DCAF7, DCAKD, DCBLD1, DCLRE1C, DCP1A, DCUN1D2,
DDAH1, DDAH2, DDX19A, DDX19A-DT, DDX19B, DDX21, DDX31, DDX42, DDX47, DDX49, DDX51, DDX54, DDX55, DEDD2, DELE1, DENND5A, DENND5B-AS1, DENND6B, DERL1, DERL2, DESI1, DEXI, DGAT1, DGAT2, DGAT2-DT,
DGCR8, DGKQ, DHCR7, DHCR7-DT, DHODH, DHRS7B, DHX33, DIABLO, DIAPH1, DIP2B, DIPK1A, DIXDC1, DKC1, DKFZP434A062, DLD, DLG1, DLG3, DLGAP4, DMAP1, DMC1, DMTN, DNAAF3, DNAAF5, DNAJA2, DNAJA2-DT,
DNAJB1, DNAJB12, DNAJC12, DNAJC18, DNAJC2, DNAJC25, DNAJC25-GNG10, DNAJC5, DNAJC6, DNM1, DNMBP, DOCK7, DOCK7-DT, DOHH, DOK4, DOLK, DPH6-DT, DPP8, DPP9, DPY19L1, DRAP1, DRC8, DRG1, DRG2, DST,
DTD2, DTNA, DTWD1, DTWD2, DUS1L, DUSP1, DUSP14, DUSP15, DUSP16, DUSP6, DUSP7, DVL2, DYNC1I2, DYRK1A, DZIP3, E2F2, E2F3, EBAG9, EBF1, EBLN3P, ECE1, ECH1, ECI1, ECSIT, EDEM2,
EDF1, EEA1, EEF1A1, EFCAB14, EFEMP2, EFHB, EFNB3, EGLN2, EHD1, EI24, EIF1AD, EIF2AK4, EIF2B4, EIF2D, EIF3G, EIF3H, EIF4A3, EIF4E2, EIF4EBP1, EIF4ENIF1, EIF4H, EIF6, ELAVL1, ELAVL2, ELF3,
ELK1, ELL, ELL3, ELOVL1, ELOVL6, EMBP1, EMC1, EMC10, EMC3, EMC4, EMC9, EML2, EMP3, EN2, EN2-DT, ENAH, ENC1, ENDOG, ENHO, ENKD1, ENO1, ENPP1, ENPP3, ENSA, ENSG00000004866,
ENSG00000064489, ENSG00000100101, ENSG00000111850, ENSG00000120709, ENSG00000124593, ENSG00000139323, ENSG00000140650, ENSG00000142539, ENSG00000144455, ENSG00000148362, ENSG00000151327, ENSG00000152926, ENSG00000154874, ENSG00000158169, ENSG00000159216, ENSG00000176124, ENSG00000177337, ENSG00000177822, ENSG00000180385, ENSG00000186301, ENSG00000188002, ENSG00000196096, ENSG00000196295, ENSG00000196605, ENSG00000196826,
ENSG00000197182, ENSG00000197912, ENSG00000203546, ENSG00000203706, ENSG00000204709, ENSG00000213297, ENSG00000213888, ENSG00000215447, ENSG00000215790, ENSG00000217746, ENSG00000219491, ENSG00000221514, ENSG00000223398, ENSG00000223508, ENSG00000223635, ENSG00000223768, ENSG00000223799, ENSG00000224086, ENSG00000224167, ENSG00000224311, ENSG00000225138, ENSG00000225511, ENSG00000225760, ENSG00000225969, ENSG00000225975,
ENSG00000226200, ENSG00000226314, ENSG00000226435, ENSG00000227036, ENSG00000227110, ENSG00000227540, ENSG00000227589, ENSG00000228265, ENSG00000228274, ENSG00000228288, ENSG00000228293, ENSG00000228624, ENSG00000228952, ENSG00000229388, ENSG00000229582, ENSG00000229612, ENSG00000229666, ENSG00000230185, ENSG00000230289, ENSG00000231292, ENSG00000231409, ENSG00000231566, ENSG00000232098, ENSG00000232202, ENSG00000232298,
ENSG00000233008, ENSG00000233547, ENSG00000234350, ENSG00000234784, ENSG00000235035, ENSG00000235911, ENSG00000236008, ENSG00000236056, ENSG00000237980, ENSG00000238166, ENSG00000238290, ENSG00000239332, ENSG00000239500, ENSG00000239969, ENSG00000239985, ENSG00000240790, ENSG00000241990, ENSG00000242242, ENSG00000243024, ENSG00000243501, ENSG00000243766, ENSG00000244036, ENSG00000245552, ENSG00000245904, ENSG00000245958,
ENSG00000246250, ENSG00000247735, ENSG00000248996, ENSG00000249069, ENSG00000249293, ENSG00000249572, ENSG00000249740, ENSG00000249898, ENSG00000250629, ENSG00000250762, ENSG00000250770, ENSG00000251604, ENSG00000252139, ENSG00000253553, ENSG00000253603, ENSG00000253695, ENSG00000254678, ENSG00000254692, ENSG00000254732, ENSG00000254854, ENSG00000254929, ENSG00000255054, ENSG00000255145, ENSG00000255330, ENSG00000255471,
ENSG00000255966, ENSG00000256030, ENSG00000256164, ENSG00000256448, ENSG00000256825, ENSG00000256837, ENSG00000257129, ENSG00000257135, ENSG00000257488, ENSG00000257800, ENSG00000257808, ENSG00000258288, ENSG00000258311, ENSG00000258592, ENSG00000258674, ENSG00000258691, ENSG00000258924, ENSG00000259424, ENSG00000259774, ENSG00000259788, ENSG00000260173, ENSG00000260430, ENSG00000260493, ENSG00000260498, ENSG00000260526,
ENSG00000260669, ENSG00000260729, ENSG00000260742, ENSG00000260806, ENSG00000261071, ENSG00000261242, ENSG00000261427, ENSG00000261459, ENSG00000261485, ENSG00000262099, ENSG00000262879, ENSG00000264300, ENSG00000264668, ENSG00000265257, ENSG00000266149, ENSG00000266989, ENSG00000267001, ENSG00000267110, ENSG00000267140, ENSG00000267299, ENSG00000267334, ENSG00000267395, ENSG00000267475, ENSG00000267532, ENSG00000267581,
ENSG00000267737, ENSG00000267778, ENSG00000268266, ENSG00000269139, ENSG00000269476, ENSG00000269519, ENSG00000269859, ENSG00000269961, ENSG00000270607, ENSG00000270761, ENSG00000270876, ENSG00000271192, ENSG00000271938, ENSG00000271991, ENSG00000272086, ENSG00000272192, ENSG00000272273, ENSG00000272438, ENSG00000272459, ENSG00000272562, ENSG00000272663, ENSG00000272710, ENSG00000272762, ENSG00000272931, ENSG00000272969,
ENSG00000273189, ENSG00000273217, ENSG00000274086, ENSG00000274430, ENSG00000275559, ENSG00000275645, ENSG00000276089, ENSG00000276609, ENSG00000276784, ENSG00000277072, ENSG00000277108, ENSG00000277460, ENSG00000277496, ENSG00000277583, ENSG00000277602, ENSG00000278966, ENSG00000279140, ENSG00000279257, ENSG00000279422, ENSG00000279584, ENSG00000279742, ENSG00000279757, ENSG00000280132, ENSG00000280161, ENSG00000280194,
ENSG00000280232, ENSG00000281126, ENSG00000283234, ENSG00000283299, ENSG00000283352, ENSG00000283590, ENSG00000283619, ENSG00000283623, ENTPD7, EPB41L3, EPB41L5, EPC1, EPHA2, EPHA5, EPHA5-AS1, EPHB4, EPHX2, EPN3, EPS15L1, EPS8, ERAP1, ERBB3, ERCC5, ERF, ERGIC1,
ERI3, ERICH6, ERICH6-AS1, ERRFI1, ERV3-1, ESS2, ESYT2, ETFBKMT, ETHE1, ETS2, ETV2, ETV5, ETV6, EVA1C, EXD1, EXD3, EXOC3L4, EXOC4, EXOC5, EXOC7, EXOC8, EXOG, EXOSC1, EXOSC6, EXOSC9,
EXPH5, EXTL3, EZR, FAAH, FAAP20, FABP5P3, FAM107B, FAM114A2, FAM117A, FAM124A, FAM131A, FAM13B, FAM161B, FAM174B, FAM174C, FAM184A, FAM193B, FAM20B, FAM222B, FAM227B, FAM234B, FAM241B, FAM24B, FAM3C, FAM76B,
FAM78B, FAM86KP, FAM86MP, FAM89A, FAM89B, FAM8A1, FAN1, FANCD2, FANCE, FANCG, FAR1, FASN, FASTKD2, FAU, FAXDC2, FBLIM1, FBRS, FBXL5, FBXL7, FBXO17, FBXO21, FBXO24, FBXO31, FBXO34, FBXO34-AS1,
FBXO36, FBXO44, FBXW5, FBXW8, FDFT1, FEM1C, FERRY3, FGD5-AS1, FGD6, FGF1, FGF8, FGF9, FGFR4, FHAD1, FHIP2B, FHOD1, FILIP1, FIRRE, FIZ1, FJX1, FKBP3, FKBP4, FLJ33534, FLOT1, FLT3LG,
FLVCR1, FLVCR1-DT, FLYWCH1-AS1, FMNL2, FMNL3, FMR1, FNIP1, FNIP2, FNTB, FOSL2, FOXC1, FOXJ3, FOXN1, FOXN2, FOXN3, FOXN4, FOXO3, FOXP4, FOXP4-AS1, FOXQ1, FPGS, FPGT, FPGT-TNNI3K, FRAT2, FREM2,
FRG1, FRG1-DT, FRMD4B, FRRS1, FRS3, FSTL3, FUCA1, FUNDC1, FXR2, FXYD5, FXYD6-AS1, FXYD7, FZD1, FZD9, FZR1, G0S2, G2E3, GABARAPL2, GABRA6, GABRB2, GAD1, GADD45A, GADD45G, GALNT10, GALNT5,
GALNTL5, GANC, GAPDH, GARIN5A, GARRE1, GAS1RR, GATA6, GATA6-AS1, GBA1, GBX1, GCC1, GCDH, GCHFR, GCLC, GDF9, GEMIN7, GET4, GFM1, GFRA1, GFRA3, GGA1, GGA3, GGACT, GGCT, GGPS1,
GHR, GID8, GINM1, GINS1, GINS2, GINS4, GIPC1, GIT1, GLA, GLI3, GLIPR1L2, GLO1, GLOD4, GLRX5, GLTC1, GLUD1, GLUD2, GLYATL1, GLYR1, GM2A, GMEB1, GMEB2, GMNN, GMPPA, GNAO1,
GNAO1-DT, GNAS, GNAZ, GNB1, GNB1-DT, GNB2, GNGT1, GNL3, GOLGA3, GOLGA4, GOLGA7, GOLIM4, GOLPH3, GORASP2, GPAM, GPATCH3, GPBP1L1, GPC6, GPHRA, GPR108, GPR146, GPR85, GPS1, GPS2, GPSM1,
GPT2, GPX1, GRAMD1B, GREP1, GRHL3, GRIK3, GSPT1, GSR, GSTCD, GSTZ1, GTF2A1, GTF2A1-AS1, GTF2B, GTF2F2, GTF2H4, GTF2IP12, GTF3C1, GTF3C2, GTF3C2-AS2, GTF3C3, GTF3C5, GTPBP2, GTPBP3, GTPBP8, GUK1,
GULP1, GXYLT2, H2AC6, H2BC18, H2BC4, H3-3A, H3C9P, H4C1, H4C2, H4C8, HACD3, HACL2, HAR1B, HAS3, HAUS8, HBP1, HBS1L, HDAC2, HDAC5, HDGFL3, HDHD3, HEATR5A-DT, HEBP1, HECA, HECTD1,
HECTD2, HECTD4, HELQ, HEMK1, HERPUD1, HERPUD2, HERPUD2-AS1, HES4, HEXA, HEXA-AS1, HEXIM1, HFM1, HGH1, HGSNAT, HIC1, HIPK1, HIPK1-AS1, HIVEP3, HLA-DMA, HM13, HMG20B, HMGCL, HMGCS1, HMGN1, HMGN4,
HMOX1, HNRNPH2, HNRNPU, HNRNPUL1, HOMER2, HOOK1, HOOK2, HOTAIR, HOXA13, HOXB9, HOXC5, HOXD11, HOXD13, HOXD8, HP1BP3, HROB, HSD11B1-AS1, HSD11B1L, HSD11B2, HSD17B14, HSD17B4, HSF1, HSP90AA1, HSP90AB1, HSPA6,
HSPBP1, HTD2, HTR7P1, HTRA3, HYAL2, HYPK, IDH3B, IDUA, IER5, IFFO2, IFRD1, IFRD2, IFT25, IFT56, IFT81, IFTAP, IGF1R, IGF2BP3, IGF2R, IGFL4, IGHMBP2, IKBIP, IKBKB, IKBKB-DT, IKZF3,
IL10RB, IL12B, IL15RA, IL17RC, IL18R1, IL1RAP, IL20RA, IL5, ILF3, ILF3-DT, ILKAP, IMPA2, INAFM1, INAFM2, INCA1, ING5, INHA, INIP, INO80B, INO80B-WBP1, INO80C, INPP4B, INPP5A, INPP5J, INTS1,
INTS11, INTS12, INTS14, INTS15, INTS5, INTS6, INTS6-AS1, IPO11, IQCK, IQCN, IQGAP2, IQGAP3, IRF2BPL, IRF3, IRF5, IRF9, IRX3, ISG15, ISLR2, IST1, ISYNA1, ITFG2-AS1, ITGA2-AS1, ITGA2B, ITGA3,
ITGA7, ITGB1, ITGB1BP1, ITGB5, ITIH4, ITPR1, ITPR1-DT, ITPRID2, ITPRIP, ITPRIPL2, ITSN1, IZUMO4, JADE1, JAG1, JAK2, JKAMP, JMJD4, JOSD1, JPX, JUNB, KANK1, KANSL3, KAT14, KAT2B, KAT5
